Gene list: PMC4904359-12915 2016 267 MOESM12 ESM.xlsx-TPRX1 DOWN-All Significantly Up Regulated Genes Determined By DESeq2 Fold Change Greater Than 1 25 Going Down From An FPKM Of At Least 2
Species: Homo sapiens
Database: Enrichr library Rummagene signatures
Study: PMC4904359
Set type: gene sets mined from supplementary tables of open-access papers
Resource: https://rummagene.com/

Labelled up (641):
FGF2, ISG15, APOL6, CFH, APOBEC3B, H4C4, H4C13, S100A10, ETS2, CCL7, REV3L, ADAR, DPYSL4, EIF2AK2, H4C8, CDKN2A, CBLB, EREG, ZC3HAV1, CCNT2, ZBTB34, SLC43A2, APOBEC3H, ZFP36L2, MNDA,
GMPR, CRYM, ICAM1, RRAD, DUSP16, PHACTR4, ZSCAN12, PATL1, C3, AP5Z1, BEX2, RBMS2, MOV10, ZNF385A, UAP1L1, AEN, ZNF697, BCL6, HDAC9, ADPRS, TRIM56, RBP4, TSC22D1, IFNB1, CDK5R1,
PTGIR, SP110, SAMD9L, ADAP1, PLEKHF2, ZBTB6, GET4, TRIM47, EPSTI1, CCNG2, FILIP1L, UBC, PLEKHM1, APOL1, C1S, PLEKHA4, ZNF91, IFI44L, NFKBIL1, CXCL10, H4C2, PSAT1, XPC, ZNF486, SPAG9,
KANSL1L, AQP1, CEP95, RASSF1, TREX1, SLC6A9, CIRSR, IFI27L1, ZFYVE1, H4C6, MAFG, FOXO1, IFIH1, ULBP1, NIBAN1, CHAC1, IL15, TMEM62, FAM117A, IL20RB, ZNF574, CITED2, RPS6KC1, COL15A1, CXCL2,
DNAI4, SHOX2, GON4L, LGALS3BP, CNP, TBCC, EVC, DBNDD2, ZBTB16, ARHGEF2, PLA2G4A, SAMHD1, SERTAD1, ZCCHC3, CKB, LGALS9C, IFI27, AGTRAP, OAS1, HELZ2, TRANK1, ZNF506, AKAP8L, MAFF, ERAP1,
RHOB, SIK3, SP140L, CCNL1, ZNF585B, SMURF1, BCL10, SLC25A28, SQSTM1, GTPBP2, CASP7, SP100, TAB2, H4C3, CCDC174, SERPINB10, REC8, IFITM2, SLFN5, APOBEC3D, PSEN1, MX1, ISG20, ELFN1, SLU7,
OASL, DEPDC7, TRAF1, EHD4, CBLL1, TRIM38, TNFAIP3, LAMA5, GSDMD, JMJD1C, RCAN1, NOCT, PPIL4, TSC22D3, HDX, COL4A2, ZNF670, VGLL4, GBP2, RGMB, ZCCHC2, CPEB2, B3GNT5, BACH1, HMOX1,
ERN1, TYW5, RTN4, IFRD1, TRADD, SMAD7, APOL4, CFLAR, NCOA7, NEU1, ESM1, ANKFY1, ACTN2, FOSL2, WHAMM, ZNF583, PAN2, NFATC1, PELI1, INSIG1, USP41P, ZNF107, GPBP1, THUMPD2, MDM2,
THEMIS2, GBP1, TMEM106A, PPP3CC, UPP1, LRRC37A2, IFI35, LATS2, RRAGC, AP5B1, NFE2L2, TET3, WTAP, DYRK2, OGFR, ZNF722, ZNF880, H4C16, STAT1, TSLP, PARP12, BST2, PATL2, DCP1A, KCNS3,
GPCPD1, APOL2, MX2, ANKRA2, TBX3, UBE2B, ELF1, DDIT4, IFIT1, MSMO1, ADM, CXCL16, MFSD12, LY6K, CLK1, TGIF1, ZNF394, TIPARP, TDRD7, LSMEM1, TLNRD1, DHX58, NAGK, ADPRM, SLC15A3,
KPTN, RSAD2, TNFRSF14, IFIT3, CHIC2, PPP1R15A, PPM1K, ZNF585A, BAIAP2L2, SP140, TOGARAM1, TRIM25, CMTR1, STAT2, AGRN, MYD88, BIRC3, PCF11, H4C5, MED13L, ARL4D, NTN4, RLF, CXCL1, CREB5,
B2M, FOSL1, LURAP1L, BRD1, ZNF436, S1PR2, RRAGB, TRIM14, WARS1, PRSS23, FZD8, H2BC5, LRRC37B, FBXO6, RELB, SNAPC1, FRMD6, CHMP5, ZNF729, C1RL, PARP10, PLK2, RIT1, TNXA, RBCK1,
KDM6A, PLPP2, WASHC2C, ULBP3, IRF9, ARHGAP26, ZNF773, TBX21, TMEM132A, TMEM268, IRF7, SOD2, HMGCS1, PLA2G4C, LGALS9, RIPOR2, MDK, YY1AP1, PTGS2, APOBEC3G, SECTM1, PPDPF, IFI44, CYTH1, CCDC85B,
DUSP10, ARL5B, HIVEP2, LGALS9B, APBA3, CFB, PLSCR1, SMOX, SLC38A1, TAPBP, TNXB, METRNL, TLK2, PABIR3, PSMB9, LAP3, TMEM265, JUNB, FLT3LG, TAPBPL, ULBP2, SLFN12, IFI30, MMP19, PRKD2,
GEM, SYNE1, BTN2A2, FBXO32, ZNF679, ZNF124, BCL2L2, GDF15, SERTAD2, NFE2L3, RNF213, HELQ, IL33R, ACKR4, SLC44A2, DDIT3, CD79A, PML, UVRAG, RIGI, NUPR1, BTG2, ABCA1, CTSK, PMAIP1,
TRIM69, CTTNBP2NL, CLK4, ARRDC3, TMEM255B, IL15RA, CD68, LBH, GABRE, TNFSF13B, LPAR1, PARP6, GLIS2, SCD, H4C11, SLC31A2, PSME2, CCL20, CXCL3, BEX1, MASTL, PLCD1, RAB9A, GADD45B, OPTN,
RIOK3, TICAM1, GTPBP1, NFKBIE, TRIM26, GRINA, ASNS, ITPRIP, CCDC117, HSPBAP1, TLR2, KLF11, ZNF136, XAF1, BBC3, CEBPG, MOB3C, CHD2, CRIP2, ABL2, GJA1, SLC3A2, PLEKHO2, IRF2, PYHIN1,
ZNF208, SRGAP2, TEKTIP1, EP300, SLC25A25, KDM3A, SERPINE2, CREBRF, ZNF558, TRIM21, PLSCR4, KLF15, PSMB8, USP18, ADAM19, SFRP2, PTPRN, RNF114, LRIF1, B3GNT8, TAP1, MILR1, CARS1, SHFL, PRKAB1,
TAF1D, FNIP2, ATP6V1B2, ZFYVE26, ZNF202, UNC5B, UBE2L6, NMI, XRN1, LDAF1, CPEB4, IL24, LRRC49, KLF13, IFIT1B, ANGPTL1, DDX60, CSF1, RAB43, IRAK2, TLR3, EGR1, GPR176, TMEM140, PLEKHM2,
ZEB2, NFKBIB, SLFN12L, CALCOCO2, BATF2, IFIT2, NGF, CLCN7, PARP14, MYLIP, OAS2, SLC7A5, DTX3L, CDC42EP2, SLC9A8, ZSCAN26, H2AC4, ZNF777, CBLL2, SLC13A3, SRGAP1, PSMB10, SPRY2, GCA, KCTD11,
NT5C3A, NLRC5, PSME1, PPP1R18, RBM43, SH2D5, KLHL26, ATF3, BHLHE40, COL3A1, H4C15, PHF11, ZNF99, CTSS, HS3ST2, BTN2A3P, PARP9, ZNF419, TYMP, SLC12A7, ATP10A, SLC16A4, ADAMTS6, PENK, CRIP1,
AKNA, ZNF557, CDKN2B, FLCN, SESN2, NAPA, RSRC2, GBP5, APOBEC3F, ENPP2, TENT5A, H4C12, PRDM4, ATOSA, RTP4, NECTIN2, CTSL, ZNF608, CD82, NR1D1, IFITM1, ZNF212, TSC22D2, ZNF735, KLF4,
ZNF426, GGACT, BBS12, OAS3, FMR1, N4BP1, IRF1, OGA, RENBP, CASP1, MAP2, FICD, CMPK2, LRRC37A3, NFKB1, CFAP69, SLC16A6, H2AC8, HERC6, ANKRD10, H4C1, CTSV, NFKBIZ, GALNT15, CNR1,
SALL1, INTS6, TAP2, AIM2, TLDC2, GORAB, CCL2, NFKB2, H1-10, IER2, VCPIP1, CLCN6, H2BC18, BTN2A1, SPRN, COL4A1, MBP, ZNF23, ZBTB43, ETS1, RNF19B, H4C14, NR1D2, IFITM3, GBP3,
LY6E, PTGES, RICTOR, PTBP2, S1PR3, GADD45A, APOL3, PHGDH, TRIB3, HLA-DOB, MXD1, ELF4, WNT16, PLEKHF1, LRRC37A, ZNFX1, CXCL11, UNC93B1, ZSWIM4, CCL5, ARRDC4, SGIP1, IGFBP6, WASHC2A, TXNIP,
PNPT1, BLTP3A, XBP1, RND3, JUN, ARID4B, CYLD, IL1R1, KLF10, CD83, UBA7, IFI27L2, HERPUD1, LIF, H4C9, KLF6
